Organism: Homo sapiens
Source: miEAA, NPInter mature

microRNAs (10):
hsa-miR-424-3p hsa-miR-342-3p hsa-miR-650 hsa-miR-21-3p hsa-miR-3065-3p hsa-miR-376b-3p hsa-miR-3159 hsa-miR-3151-5p hsa-miR-3143 hsa-miR-376a-3p

microRNA set: CUX2
